Organism: Xenopus tropicalis
Source: Xenbase phenotype annotations

Genes whose perturbation gives this phenotype (1):
- creld1 (cysteine rich with EGF-like domains 1): morpholino injection PMID:37947183; CRISPR PMID:37947183

Phenotype: absent craniofacial skeleton
Absence of craniofacial skeleton.
Identifier: XPO:0125166
Synonyms: missing craniofacial skeleton
